Organism: Mus musculus
Source: Enrichr library Allen Brain Atlas
Set type: genes expressed above or below the brain average in a brain structure
Resource: http://www.brain-map.org/

Up-regulated or higher (301):
Amtn Rasl12 Tmem19 Tspan10 Icam4 Sftpd Wfdc5 Usp44 Grap Rbbp9 Crip1 Macrod1 Vash2 Cd200r1 Wnt3a Npc2 Gad2 Cog2 Rasgrp4 Qdpr Nenf Cd5 Gpx3 Bmp2k Hmgcll1
Sox10 Plekha7 Hook2 Dpt Zfp641 Scn5a Otud7b Ufsp1 Tacc3 Sumo3 Gltp Azgp1 Cd209b Tcerg1l Amacr C1ORF74 Slpi Fign Klhl25 C11ORF52 Ddah1 Dhx30 Cd44 Glp1r Tecta
Ccdc42 Pcsk1 Itpripl1 ZNF416 Irf6 Rps21 Pcdha1 Ifrd2 Ddx39b Cabp2 Syde1 Cldnd2 Nemp1 Cdh3 Frmd8 Matn4 Pnck Pdcd11 Nr1i3 Avp Has2 Arhgef18 C6ORF165 Tmcc1 Wipi1
Ptpn7 Kdm4d Plp1 Dapk2 Peg10 Agmat Tspan2 Afm Hoxc11 Otop3 Abca9 Clca2 Gpr82 Csrp1 Dhrs13 Brd3 Dcaf17 Sack1e Tacr3 Neurl2 Il12b Apoa1 Rtkn2 Wdr31 Or51i2
Leng1 Mybph Kcnh6 Oxt Lbh Bhlha15 Fcrl5 Cpvl Atp6v1e2 Adamts13 Dusp23 Pcdhga3 Pate2 Ntrk1 Thbs2 Ascl1 C6ORF15 Ergic2 TP63 Abhd12b Styxl1 Prss46 Lcn2 Slc15a2 Plpp2
Lmo1 Dach2 KIAA0355 Acer3 Itga1 Retreg1 Pkd2 Fmo2 Gdf3 Zscan12 Tbx2 Prss22 Nckap5 Tcf21 Adra2a Wee2 Ngrn Ldoc1 Tfap2e Zxdc Lap3 Tmprss11d Gpx1 Dmbx1 Stat4
Tab3 Tigd2 Zfp92 Mylk Lmbr1 Tcf7l1 Bloc1s3 Tmprss3 Hhipl1 S100g Tnnt1 Il36g Mab21l3 Adad2 Skap1 Cnot10 Gpr33 Trh Rnaseh2c Aldoc Tmbim6 Krt31 Tslp Gabrp Hycc1
Abcc2 SLC22A24 Gpr45 Col22a1 Trim26 Qtrt2 Gli3 Syt15 Tbc1d16 Iffo2 Rps15 Mgam Cenpl Pafah2 Vmo1 Aspa Cdh23 Rem2 Tsga10ip Tac2 Actbl2 Plec Or10v1 Mobp Slc10a1
Dpagt1 Armcx3 Drd3 Adcy10 Il2rg Atxn1 Gsn Fhdc1 Igfbp1 Top1mt Mvk Txndc8 Tmem217 Isl1 Topbp1 Ecel1 Bmper Rxfp3 Zfp710 Mis12 Rnf151 Spata9 Tnrc6a Trpm1 Vat1
Cfap52 Cdc42ep2 Fezf1 Gabrr1 Chst3 Pmch Trp73 Ncaph Rab31 ZNF408 Lmbrd1 Nanos1 Lrat Arhgap24 B3galnt1 Dnajb13 Armc5 Mpg Alppl2 Fa2h Myl6b Opalin Plekhg1 C6ORF120 Csad
Hes6 Riok2 Ereg Mfsd1 DYNLT1 Akt1s1 Htr7 Spire2 Rfx4 Klhdc9 Cbr1 Tnf Lamp2 Ucn3 Cxcl17 Sema4d Ffar3 Clrn1 C6ORF201 Pax6 F2rl1 Xirp2 Sgca Fam76b Ube3d
Mcm9 Pglyrp1 Or52i2 Gast Fbxw10 Pdzd7 Galr1 Nek3 Hcrt Magt1 Bpgm Cwc15 Igf2 Lhfpl4 Zfp507 Map2k6 Lancl3 Rbmx2 Qpct Slc22a15 Polr3d Spats2l Arrdc1 Lck Areg
Aspn

Down-regulated or lower (300):
ZNF275, Cstf1, Chm, Fth1, Ccdc97, Blzf1, Rhobtb2, Cspp1, Neb, Ccdc66, Cyb5rl, Vax2, Dlgap5, Clcn1, LOC102723899, C17ORF98, Hipk3, Psme3, Syne2, Cggbp1, Mlx, COMMD3-BMI1, Etfb, Eef1d, Zc3h12c,
Ncf4, Cxxc1, Uchl5, Gas2l1, Slc38a12, C2ORF72, Rln1, Suox, Spg21, Wwp2, Rnf213, Sprr1a, Pcdhgb1, Cept1, Ccdc38, Kif21b, Cebpg, Rhoj, Septin5, Fbxl17, Zfp608, Prph2, Myh9, Ephx1, Kl,
Dnase1l1, ZNF180, Laptm4b, Wscd2, Abcg8, Col27a1, Tmem67, Arhgap17, Hdac4, Intu, Dhx35, Klhl34, Pgc, Ctla4, Incenp, Helz, Upf2, Smoc2, Cflar, Hps4, Kyat3, Mlf1, Tesk1, CYP2C18, Zc3h7b,
CCL3L3, Vit, Cel, Nsd3, Ctdp1, Synj2bp, Rhpn1, Adgrg4, Hao2, Dand5, Socs3, Drc10, Nup153, Polr2a, Ddx47, Tas2r138, Snn, Sgpl1, Mfsd12, Ubqln3, Lemd3, Grk4, Utp3, Foxa1, Atxn7l1,
Zfp652, C19ORF45, Tulp3, Tapt1, Pex11b, Dph3, Dpp8, Glt1d1, Cd300lf, Eif3k, Dusp4, Naf1, Bmal1, Klhl14, Pmpca, Uap1l1, Greb1l, Tgif2lx1, Aspm, Ankrd35, Ints11, Gfral, Ccdc138, Layn, Ercc6l,
Fsip2, Mex3a, Prdm10, Gabpa, Ostn, Col5a3, Golph3, Gdf10, Nop58, Fam8a1, Dip2c, Cog5, Zkscan6, Asb11, Apol8, Dpm2, Map2k2, Rbbp4, Cldn9, Fgf23, Plac8l1, C12ORF71, Fpgt, Phf7, Tet2,
Spen, Ddx49, Saxo2, Ift46, Dnaaf10, Fundc1, Gata4, Ceacam20, Zc4h2, C1QTNF9B, Rtn4ip1, Gpr179, Gipr, Nus1, Ebf1, Acat2, Tmem150c, Ddx20, Slc16a9, Prr23a1, Jrkl, C5ORF63, Slc6a2, Lin9, Rcor2,
Xrra1, Sat2, Zfp3, Pfdn4, Zkscan5, ZNF519, Igf2r, Slc22a16, Ccdc15, Zfp2, Pigp, Amt, Mitd1, Vps25, Mkks, Akr7a5, Styxl2, Clec5a, Exoc5, Spef1, Cnot8, Oasl2, Dguok, Pex26, Grm6,
Usp53, Vps36, Garin5a, B3gnt7, Casp2, Abcc1, Setdb1, Mxd1, Katnal2, Gng10, C20ORF196, C12ORF60, Exoc4, Dtwd1, Rnf217, Mob3a, Myof, Xkr8, Npvf, Rnf222, Specc1l, Mavs, Rnf144a, Lyar, Mei4,
Cfp, Tbc1d8b, Stag1, Gzma, Ing3, Khsrp, B3galt1, Ak8, Slc35e3, Arhgap6, Parn, Nt5c2, Kdm6a, Slc16a5, Rhbdd1, Crnkl1, Hat1, Ramp2, Tspyl5, Kcnq4, Rasa2, Anxa4, Pak1ip1, Gpr87, Ccdc90b,
Or10w1, Taf11, Tdo2, Prdm5, Mbd2, Rad50, Il1r2, Sowahb, Dao, Rbm15, Tatdn3, Tomm22, Dennd3, Fam81b, Larp4, Adam17, Tubgcp4, Zc3h8, Brd7, Mpp7, Fibcd1, Pcdha2, Slc25a44, Stom, Plk5,
Setx, Chst14, Cibar1, Rnf41, Aknad1, Rabgap1, Fut4, ZNF780B, Ralgapb, Fabp12, Kctd14, Ndufaf2, Hus1, Mrpl11, Hacd1, C10ORF62, Bin3, Map3k8, Ltc4s, Fam53c, Serac1, Suds3, Pars2, Cdkl4, Pik3cb

Gene list: dorsal entopeduncular nucleus
